Organism: Homo sapiens
Source: Rat Genome Database disease ontology annotations
Evidence codes: EXP inferred from experiment; IAGP association of genotype and phenotype

Genes annotated directly (1):
- PIP5K1C (phosphatidylinositol-4-phosphate 5-kinase type 1 gamma): EXP from CTD; IAGP from ClinVar; IAGP from OMIM; 3 more

Disease: lethal congenital contracture syndrome 3
A lethal congenital contracture syndrome that has material basis in homozygous mutation in the PIP5K1C gene on chromosome 19p13.
Identifier: DOID:0060653
Synonyms: LCCS3; multiple contractural syndrome, Israeli Bedouin type B; multiple contracture syndrome, Israeli Bedouin type B
Parent terms: is a lethal congenital contracture syndrome; is a muscular atrophy; is a Contracture
